Gene list: TG(15:0/20:4(5Z,8Z,11Z,14Z)/20:5(5Z,8Z,11Z,14Z,17Z))
Species: Homo sapiens
Database: Harmonizome dataset HMDB Metabolites of Enzymes
Link: http://www.hmdb.ca/metabolites/HMDB43536
Set type: metabolite
Association: protein-metabolite associations by manual literature curation
Measurement: association by literature curation

Genes (34):
APOA4, CD36, PNPLA3, LIPE, DGAT1, PNLIPRP1, CES1, MOGAT1, MGLL, LPL, PNLIPRP2, MTTP, LIPC, LIPG, MOGAT2, P4HB, CEL, PNLIP, LIPA, CPT1B, PLB1, SLC27A1, CPT1A, APOA1, LIPF,
DGAT2, PNPLA4, APOA5, CPT2, MOGAT3, APOB, APOC3, APOE, CETP
